Organism: Homo sapiens
Source: ChEA3 tissue library, endocrine glands
Content: genes co-expressed with the factor in samples of this tissue

Co-expressed genes (300):
FAM153CP, AC006335.11, AMER3, CEP126, PCDHB13, FAM221B, TERB1, RP11-346I3.2, SEPTIN14, RP11-542C16.2, TUBD1, RP1-296G17.3, PCDH11Y, LRRC74BNL, SLC7A13, ZNF74, TRIM73, FBXO27, SPAG8, GSDMA, CD33, CRTAM, RP11-208P4.1, NDUFB3, SH2D1B,
ETFBKMT, PCBD2, NLRP12, ANKRD16, TMEM150B, RADIL, RPL5P8, GPX1P2, LRRD1, USP29, FAM86B3P, ARSG, CSPG4P12, DCDC1, BRF2, FLG2, ATCAY, ACP7, ASZ1, KLRD1, OR51E2, TRIM31, CTRL, DFFB, NAP1L6P,
SLC36A2, NIM1K, VIL1, FAAP24, RP11-58K22.2, RPSAP36, NKAP, DOC2B, TAMM41, RP1-217P22.2, CSTL1, C12orf60, RNF222, CCDC74BP1, AL928654.7, DACH2, FAM227A, STRC, SPSB4, CSMD3, TBXA2R, SEM1, SPIB, SNRPD3, TIPIN,
SPAG16, ACTR3B, SYCP3, NSUN3, RP11-378G13.2, CTD-2290C23.1, LRRC74B, CTD-2026D20.3, ZCCHC10, RP11-864G5.1, NICOL1, CYB5R5, TCF21, CLEC7A, SCRG1, PCDHA9, GVQW1, COL9A1, MATK, UQCRFS1P1, RP1-89D4.1, RP11-531F16.3, IFI27, ZNF726, LGSN,
CABP4, CATSPERG, RINL, AGXT, GPR26, CLEC3A, TMEM145, UQCRFS1, FADS6, DHFR2, RNFT1, CD6, TBCB, AC004158.1, DCAF4L2, PABIR3, CDC42P6, NICN1, RBMXP2, C10orf67, CTB-159G17.4, TVP23A, NANOGP1, ZBTB25, RP11-669B18.1,
LCTL, ZNF665, RP11-75L1.2, BMS1P17, SETD6, CTD-2331H12.8, DNAH9, RP11-592N21.1, RFC2, ARL10, FOXO6, ESS2, RP11-104C4.6, CHP1, CHEK1, LGALS9C, C1orf56, PNLIPP1, BRDT, PTGER1, TMEM52, ZNF320, GTF2H5, TBCCD1, ANXA13,
ANKRD62, UBAP1L, CHCHD2P9, RP11-718B12.1, DHTKD1, SUMO2P3, OR1N2, RP11-428O23.1, IL10, SPAG11B, TIMD4, RP11-157L3.11, CH17-8C20.4, RPS11P1, HNRNPUP1, AC108039.1, NEGR1, FAM110D, GLYAT, AARSD1, SPATA2P1, MDP1, ADCY2, SHC1P2, VHL,
GSDMC, RP11-87C12.2, PSME2P2, FDXACB1, DPF1, AC009299.4, RP11-15J10.8, PTPN5, MISO1, PADI4, MRPS35, SLIRP, RP11-613M10.9, AC098828.3, FBXO48, RPS4XP9, RBM17P4, AC092610.12, RP4-728D4.3, AC011380.8, KLHL27, VSX1, DSTNP2, AC074019.2, SLC7A9,
MALSU1, RP11-539G18.1, ACSM2A, IFT81, LIMD2, CHRDL2, AC011530.4, RP11-209M4.1, GHITM, EXD1, ATP5F1AP2, RP11-177B4.1, RP11-324H7.1, RPL37P2, GTF2IRD2, RP11-438N5.2, HNRNPA1P72, CHRNE, FAM9C, SLC33A1, P2RX7, FUT2, SCTR, RPL15P2, SFR1,
WFDC1, TPTE2P6, MAMSTR, TGIF1P1, ONECUT3, RP11-290L7.5, OTUD6A, AC068657.2, OR5B1P, THUMPD3P1, C4orf36, IL40, RPL22P19, RPS20P32, C11orf24, RP3-378P9.2, LSM3P4, TUBAP4, RP11-156F23.2, RP11-237P21.1, PTPN6, NDUFS8, C1QBPP1, RP11-402G3.4, DUX4L29,
RPL7AP23, C3orf70, RPS16P8, HNRNPCL1, FAM197Y6, SLC7A14, TCEANC2, ABT1P1, CTD-2568A17.1, PCLAF, TRIM51HP, ZKSCAN3, RPL23P4, ZNF506, CYCSP11, AC243587.1, HMGN2P5, DNAJC17, RP5-1065J22.2, RP11-51L5.3, RP11-33E24.3, CCT6P4, RP11-112N19.1, RP11-24C14.1, RP11-45P22.2,
NDUFA2, SLCO1A2, PRDM13, HMGN1P11, RP11-487I5.4, HNRNPA1P11, MRPL42P4, LGMNP1, NDP, ZBTB24, HNRNPA1P37, RP11-452K20.1, PSMD12P1, C2orf68, CTD-2060C23.1, RP11-579O24.1, MTCO1P1, MRPS21P1, ZNF326, FABP3, RP11-365O16.5, RP11-216N14.7, PPIAP22, UQCRC1, GSTA11P

Transcription factor: ZNF790 (zinc finger protein 790)
